GO term: cardiac ventricle development
Species: Homo sapiens
Database: Gene Ontology annotations
Description: The process whose specific outcome is the progression of a cardiac ventricle over time, from its formation to the mature structure. A cardiac ventricle receives blood from a cardiac atrium and pumps it out of the heart.
Identifier: GO:0003231
Parent terms: is a cardiac chamber development
Child terms with annotated genes: cardiac ventricle morphogenesis (59); ventricular septum development (49)
Aspect: biological process
Evidence codes: IBA biological aspect of ancestor; IEA electronic annotation; ISS sequence or structural similarity

Genes annotated directly (4):
- NACA (nascent polypeptide associated complex subunit alpha): involved in, ISS
- SCN5A (sodium voltage-gated channel alpha subunit 5): involved in, ISS
- TMEM65 (transmembrane protein 65): involved in, ISS; IBA; IEA
- KCNK2 (potassium two pore domain channel subfamily K member 2): involved in, IEA

Further genes annotated to more specific terms (86):
- TGFB1 (transforming growth factor beta 1)
- BMP10 (bone morphogenetic protein 10)
- TGFBR3 (transforming growth factor beta receptor 3)
- MIR1-1 (microRNA 1-1)
- PROX1 (prospero homeobox 1)
- MDM4 (MDM4 regulator of p53)
- PAX8 (paired box 8)
- PDE2A (phosphodiesterase 2A)
- SFRP2 (secreted frizzled related protein 2)
- POU4F1 (POU class 4 homeobox 1)
- TNNC1 (troponin C1, slow skeletal and cardiac type)
- NOG (noggin)
- CITED2 (Cbp/p300 interacting transactivator with ED-rich tail 2)
- TGFBR2 (transforming growth factor beta receptor 2)
- TBX20 (T-box transcription factor 20)
- STRA6 (signaling receptor and transporter of retinol STRA6)
- RBPJ (recombination signal binding protein for immunoglobulin kappa J region)
- MESP1 (mesoderm posterior bHLH transcription factor 1)
- MYL2 (myosin light chain 2)
- HECTD1 (HECT domain E3 ubiquitin protein ligase 1)
- SEMA3C (semaphorin 3C)
- WNT11 (Wnt family member 11)
- GSK3A (glycogen synthase kinase 3 alpha)
- SLIT3 (slit guidance ligand 3)
- MYH6 (myosin heavy chain 6)
- TGFBR1 (transforming growth factor beta receptor 1)
- GJA5 (gap junction protein alpha 5)
- ZFPM2 (zinc finger protein, FOG family member 2)
- HES1 (hes family bHLH transcription factor 1)
- LRP2 (LDL receptor related protein 2)
- HEYL (hes related family bHLH transcription factor with YRPW motif like)
- CPE (carboxypeptidase E)
- MATR3 (matrin 3)
- DSP (desmoplakin)
- FOXH1 (forkhead box H1)
- WNT5A (Wnt family member 5A)
- SOX11 (SRY-box transcription factor 11)
- EDNRA (endothelin receptor type A)
- SALL1 (spalt like transcription factor 1)
- FKBP1A (FKBP prolyl isomerase 1A)
- NOTCH1 (notch receptor 1)
- FOXF1 (forkhead box F1)
- ROBO2 (roundabout guidance receptor 2)
- ISL1 (ISL LIM homeobox 1)
- MYBPC3 (myosin binding protein C3)
- DAND5 (DAN domain BMP antagonist family member 5)
- BMPR1A (bone morphogenetic protein receptor type 1A)
- BMP4 (bone morphogenetic protein 4)
- GATA3 (GATA binding protein 3)
- RYR2 (ryanodine receptor 2)
- TNNI3 (troponin I3, cardiac type)
- PKP2 (plakophilin 2)
- DLL4 (delta like canonical Notch ligand 4)
- MYH7 (myosin heavy chain 7)
- NPY5R (neuropeptide Y receptor Y5)
- MYL3 (myosin light chain 3)
- NOS3 (nitric oxide synthase 3)
- MIR17HG (miR-17-92a-1 cluster host gene)
- ID2 (inhibitor of DNA binding 2)
- HEY1 (hes related family bHLH transcription factor with YRPW motif 1)
- NRG1 (neuregulin 1)
- TBX5 (T-box transcription factor 5)
- HEY2 (hes related family bHLH transcription factor with YRPW motif 2)
- GATA4 (GATA binding protein 4)
- SOX4 (SRY-box transcription factor 4)
- TNNT2 (troponin T2, cardiac type)
- FGFR2 (fibroblast growth factor receptor 2)
- TGFB2 (transforming growth factor beta 2)
- MED1 (mediator complex subunit 1)
- NKX2-5 (NK2 homeobox 5)
- ZFPM1 (zinc finger protein, FOG family member 1)
- APLNR (apelin receptor)
- ENG (endoglin)
- BMPR2 (bone morphogenetic protein receptor type 2)
- HAND1 (heart and neural crest derivatives expressed 1)
- MEF2C (myocyte enhancer factor 2C)
- SMAD7 (SMAD family member 7)
- ROBO1 (roundabout guidance receptor 1)
- ADAMTS19 (ADAM metallopeptidase with thrombospondin type 1 motif 19)
- SLIT2 (slit guidance ligand 2)
- SMAD4 (SMAD family member 4)
- NPY2R (neuropeptide Y receptor Y2)
- ACVR1 (activin A receptor type 1)
- HAND2 (heart and neural crest derivatives expressed 2)
- JAG1 (jagged canonical Notch ligand 1)
- TPM1 (tropomyosin 1)
